Relations of Homo sapiens MIR204 in curated interaction databases, through Pathway Commons

MIR204 interacts with AGO2 (BioGRID) [PMID 31541467].